Organism: Homo sapiens
Source: MSigDB 2026.2.Hs, GO molecular function

Members (9):
PAFAH2, PAFAH1B2, PAFAH1B3, PLA2G6, ABHD3, PLA2G7, ASPG, LCAT, PLA2G10

Set: GOMF_1_ALKYL_2_ACETYLGLYCEROPHOSPHOCHOLINE_ESTERASE_ACTIVITY
1-alkyl-2-acetylglycerophosphocholine esterase activity
Exact source: GO:0003847
